# cellular response to glucose stimulus

Organism: Mus musculus
Source: miEAA, miRPathDB GO Biological process mature

microRNAs (6):
mmu-miR-151-3p, mmu-miR-1a-3p, mmu-miR-206-3p, mmu-miR-33-5p, mmu-miR-378b, mmu-miR-463-3p
